Organism: Mus musculus
Source: DoRothEA, low-confidence levels D and E
Confidence scale: A (highest, curated) to E (lowest, predicted from motifs or co-expression)

Confidence E, positive mode of regulation (492):
2310011J03Rik, 2510002D24Rik, Abca2, Abcb4, Abcc10, Abhd18, Abitram, Ablim1, Abtb3, Acsm2, Adcy7, Adora2a, Adrm1, Agl, Agpat3, Ahsa1, Alpk3, Amz1, Amz2, Anapc1, Anapc16, Ankmy1, Ankrd34a, Apaf1, Aqp7,
Ar, Arhgap11a, Arhgef10l, Arpp21, Asb10, Asb7, Atp6v1b1, Atp7a, Atp9b, Atr, Atxn7l3b, Aven, Axin1, Bahcc1, Baz1b, BC017158, BC055324, Bcat2, Bckdk, Bhlhb9, Bmi1, Bpgm, Braf, Brd3os, Brd7,
Brsk2, Brwd1, Bzw1, C87436, Cab39, Cactin, Cadm2, Calcoco1, Camk1, Camk2g, Camk2n1, Camp, Casp14, Casp6, Catsper3, Catsperh, Ccdc127, Ccdc93, Cd300lb, Cd63, Cdc25a, Cdcp2, Cdhr5, Cdk10, Cel,
Cenpm, Cep104, Cep112, Cep19, Cep192, Cercam, Ces1b, Ces1c, Ces1d, Ces1g, Ces1h, Cfap100, Cfap70, Cfd, Cgref1, Chmp7, Clec10a, Clptm1l, Cmtm1, Col27a1, Col4a2, Colgalt1, Coro1a, Cox8b, Cpa1,
Cpne4, Cstl1, Ctag2, Ctag2l1, Ctag2l2, Ctcf, Ctdsp1, Ctns, Ctsh, Cyb561, Cyp1a2, Cyp2d10, Cyp2d11, Cyp2d12, Cyp2d22, Cyp2d26, Cyp2d34, Cyp2d40, Cyp2d9, Cysrt1, Ddx11, Dennd2b, Dffa, Dgcr2, Dhh,
Dhrs2, Dip2c, Dmd, Dmtn, Dnah8, Dnajc5b, Dscaml1, Dtd2, Dtx2, Duoxa1, Dus2, Dusp4, Ecm2, Eef2kmt, Efhd1, Ell3, Enpp4, Ercc4, Ermap, Esyt1, Exd2, F11r, Faim2, Fam110a, Fam228b,
Fbp2, Fdft1, Fdx2, Fitm2, Fkbp2, Fkbp9, Foxp4, Foxred1, Fto, Fut7, Gbp5, Gcfc2, Gdpd1, Gemin6, Gemin7, Ggnbp2, Glb1l2, Gng7, Golph3l, Gpr31b, Gpr65, Gprc5b, Grb7, Grip2, Grm4,
Gtf2f1, H2ac19, H2bc14, Heatr5a, Hgh1, Hif3a, Hirip3, Homez, Hoxd13, Hrh1, Hspd1, Htr2c, Ift172, Ift46, Igf1, Iglc1, Iglc2, Iglc3, Iglc4, Igtp, Ikbip, Il1rn, Il21r, Ilf3, Ino80e,
Irgm1, Irgm2, Itgax, Ivns1abp, Kank2, Kat14, Kat7, Kcnab1, Kcnn2, Kctd2, Kdm4b, Kifbp, Klf14, Klhdc4, Klhl18, Kng1, Kng2, Lamp1, Lamtor5, Lcn12, Ldlr, Lefty1, Lefty2, Llgl2, Lman2l,
Lpin1, Lpin3, Lrrc34, Lrsam1, Lsp1, Ltb, Lysmd1, Mad1l1, Mad2l2, Madcam1, Mafg, Mamld1, Map3k14, Marchf5, Mat2b, Mdga2, Med21, Mefv, Mfap4, Mgl2, Micall2, Mideas, Minpp1, Mkks, Mlxip,
Mmut, Mpv17, Mrap, Mrfap1, Mrpl35, Mtf2, Mtnap1, Mto1, Myo15a, Myo1c, Myo3a, Myo5c, Myoz3, Nacc2, Naprt, Nat8, Nat8f1, Nat8f2, Nat8f3, Nat8f4, Nat8f5, Nat8f6, Nat8f7, Ncoa6, Nek9,
Nkiras1, Nlgn3, Nod1, Nod2, Nr3c1, Nsun7, Nup188, Nup42, Nvl, Ocrl, Or4m1, Or8b8, Otog, Pakap, Pcmtd1, Pfdn1, Pgpep1l, Phax, Phf12, Phtf2, Pi16, Pi4ka, Pign, Pigq, Pik3r5,
Pip4k2b, Pip5k1a, Pja1, Plin3, Plpp7, Plxnb1, Pnpla7, Podn, Ppp2r2d, Ppp2r5d, Pqbp1, Prokr2, Prorp, Prss1, Prss2, Prss3, Prss55, Psme2, Psme2b, Ptgs1, Ptpn2, Ptpra, Ptprcap, Ptprs, Pygo2,
Rad17, Ralyl, Rapgef4, Rasal2, Rasgrf1, Rbbp5, Rbp3, Rdh13, Reg3a, Reg3b, Reg3d, Reg3g, Relch, Reps2, Rgl3, Rnf31, Rnpepl1, Ropn1l, Ror1, Rpl11, Rslcan18, Rtp4, Rubcnl, Sap30l, Saxo2,
Scn11a, Sec16a, Sema4c, Sema4d, Serf2, Serpinb8, Sestd1, Sez6l, Sf3b6, Sh2d6, Sh3bgrl3, Sh3bp2, Sh3pxd2a, Sh3tc1, Shank2, Siglece, Sigmar1, Sla, Slc12a4, Slc13a5, Slc24a1, Slc27a6, Slc39a13, Slc39a5, Slc6a2,
Slc7a10, Slu7, Smap1, Smarca2, Snap29, Snap47, Spag17, Sphk2, Spin2d, Spin2e, Spin2f, Spin2g, Sstr2, Ssty1, Ssty2, St8sia6, Stab1, Stk36, Stra6, Stx5a, Svbp, Syne4, Taf6, Tbc1d5, Tbc1d9b,
Tbccd1, Tbcel, Tbx22, Tbx3, Tef, Tex13c1, Tex13c2, Tex28, Tfcp2, Tfeb, Thap1, Thap11, Timm17b, Tktl1, Tlcd4, Tm2d2, Tmc5, Tmc7, Tmc8, Tmem161a, Tmem25, Tmem39b, Tmem45b, Tns1, Tns2,
Tns4, Tph2, Trim37, Trim39, Trim6, Trip11, Trpv4, Try10, Try4, Try5, Tsr1, Ttll3, Tubgcp6, Ube2q1, Ugcg, Ugt1a6a, Ugt1a6b, Ugt1a7c, Ulk2, Urgcp, Use1, Usp54, Vcf1, Vcf2, Vcp,
Vipas39, Vsnl1, Vwa3b, Washc1, Wdr45, Wdr5, Wdr90, Wnk2, Wscd1, Zbtb26, Zc3h14, Zdhhc7, Zfp1, Zfp180, Zfp260, Zfp263, Zfp292, Zfp39, Zfp398, Zfp426, Zfp551, Zfp583, Zfp623, Zfp637, Zfp64,
Zfp661, Zfp74, Zfp78, Zfp780b, Zfp790, Zfp82, Zfp830, Zfp9, Zfp94, Zfp941, Zfta, Zfy1, Zfy2, Zik1, Zkscan5, Zmiz1, Zscan21

Transcription factor: Zfp329 (zinc finger protein 329)
